Organism: Escherichia coli K-12
Source: Gene Ontology annotations
Aspect: cellular component
Evidence codes: IBA biological aspect of ancestor; IDA direct assay; IEA electronic annotation; IPI physical interaction

Genes annotated directly (24):
- hipA (serine/threonine-protein kinase toxin HipA): part of, IPI PMID:19622872
- higA (antitoxin/DNA-binding transcriptional repressor HigA): part of, IDA PMID:27601326; IPI PMID:27601326
- hipB (antitoxin/DNA-binding transcriptional repressor HipB): part of, IPI PMID:19622872
- rnlA: part of, IPI PMID:20980243
- relE (mRNA interferase toxin RelE): part of, IPI PMID:19297318
- hicA (mRNA interferase toxin HicA): part of, IPI PMID:28266056
- hicB: part of, IPI PMID:28266056
- mazF (endoribonuclease toxin MazF): part of, IPI PMID:12718874
- yafN (antitoxin YafN): part of, IPI PMID:22869116
- chpB (endoribonuclease toxin ChpB): part of, IPI PMID:15901733
- yefM: part of, IPI PMID:16109374
- yafO (ribosome-dependent mRNA interferase toxin YafO): part of, IPI PMID:22869116
- prlF (antitoxin PrlF): part of, IPI PMID:17706670
- mqsR (mRNA interferase toxin MqsR): part of, IPI PMID:20041169
- chpS: part of, IPI PMID:15901733; IBA
- higB (ribosome-dependent mRNA interferase toxin HigB): part of, IDA PMID:27601326; IPI PMID:27601326; IEA
- yafQ (ribosome-dependent mRNA interferase toxin YafQ): part of, IPI PMID:24898247
- yhaV (ribosome-dependent mRNA interferase toxin YhaV): part of, IPI PMID:17706670; IEA
- rnlB (antitoxin RnlB): part of, IPI PMID:20980243
- yoeB (ribosome-dependent mRNA interferase toxin YoeB): part of, IPI PMID:16109374
- dinJ (antitoxin/DNA-binding transcriptional repressor DinJ): part of, IPI PMID:24898247
- mazE: part of, IPI PMID:12718874; IBA
- relB (antitoxin/DNA-binding transcriptional repressor RelB): part of, IPI PMID:19297318
- mqsA (antitoxin of the MqsRA TA system/DNA-binding transcriptional repressor MqsA): part of, IPI PMID:20041169

GO term: toxin-antitoxin complex
A bacterial protein complex that neutralises its own toxin by complexing the toxin with the antitoxin. The antitoxin can be either a protein or an RNA. The neutralising toxin-antitoxin complex also acts as a transcriptional repressor of the toxin-antitoxin operon.
Identifier: GO:0110001
Parent terms: is a transcription repressor complex
